Organism: Homo sapiens
Source: Enrichr library HuBMAP ASCTplusB augmented 2022
Set type: marker genes of a cell type
Resource: https://hubmapconsortium.github.io/ccf-asct-reporter/

Genes (102):
CCL4, RASAL3, P2RY10, SKAP1, THEMIS, TRAT1, CRTAM, TYROBP, FGR, PDCD1, CD69, MYO1G, FCGR3A, SLAMF6, ZNF831, IRF4, GPR171, TIGIT, JAML, TRBC1, PRKCB, DOK2, NKG7, KLRK1, CD53,
GPR65, PTPN7, TBX21, LCP2, TRAF3IP3, GZMB, PTPRC, PLEK, CXCR3, GIMAP5, SCML4, IL10RA, GZMH, CCR5, UBASH3A, CD8B, PYHIN1, KLRG1, PARVG, ZNF683, CST7, CD8A, IFNG, TRGC2, PRF1,
GZMA, GIMAP4, SIT1, LCK, PTGDR, RCSD1, CD52, SLAMF1, C1QA, ZAP70, CCL4L2, IKZF1, GIMAP6, SASH3, C1QB, CTLA4, CD96, ICOS, CYTIP, GNLY, TRDC, GIMAP7, TRGC1, ARHGAP9, CD3D,
CD2, IL2RG, IL2RB, KLRB1, SNX20, ITGAL, SAMSN1, ARHGAP15, LAX1, CD300A, PIK3R5, CD3E, TRAC, RGS1, FCRL6, SH2D1A, SLA, CD48, GZMK, XCL2, GRAP2, TMEM273, CD244, CD5, TAGAP,
BIN2, CD247

Gene list: Mucosal Invariant T cell - Respiratory System
